Polyhedral organelle
Homo sapiens, Enrichr library Jensen COMPARTMENTS

Set type: proteins located in a subcellular compartment
Resource: http://compartments.jensenlab.org/

Genes (23):
YJU2B, CA7, NT5M, CA6, MGAM, XCL2, XK, CA5A, INF2, MED4, CLEC3B, CA2, CA1, SNRPB, CA4, OPN1LW, CA3, SNTG2, C4BPA, MMAB, HSPD1, BCAT1, TWIST1
